# HIVEP2

Organism: Homo sapiens
Source: miEAA, miRTarBase mature

microRNAs (25):
- hsa-miR-10b-5p
- hsa-miR-130b-3p
- hsa-miR-136-5p
- hsa-miR-155-5p
- hsa-miR-298
- hsa-miR-302a-3p
- hsa-miR-302b-3p
- hsa-miR-302c-3p
- hsa-miR-302d-3p
- hsa-miR-302e
- hsa-miR-372-3p
- hsa-miR-373-3p
- hsa-miR-4662a-3p
- hsa-miR-484
- hsa-miR-519a-3p
- hsa-miR-519b-3p
- hsa-miR-519c-3p
- hsa-miR-520a-3p
- hsa-miR-520b-3p
- hsa-miR-520c-3p
- hsa-miR-520d-3p
- hsa-miR-520e-3p
- hsa-miR-5684
- hsa-miR-5700
- hsa-miR-598-3p
